Organism: Mus musculus
Source: DIANA-TarBase v9

Targets supported by HITS-CLIP (2):
- Actr1a (ARP1 actin-related protein 1A, centractin alpha)
- Chpf2 (chondroitin polymerizing factor 2)

microRNA: mmu-miR-3105-5p
